pyridoxal phosphate binding
Dictyostelium discoideum, Gene Ontology annotations

Binding to pyridoxal 5' phosphate, 3-hydroxy-5-(hydroxymethyl)-2-methyl4-pyridine carboxaldehyde 5' phosphate, the biologically active form of vitamin B6.

Identifier: GO:0030170
Parent terms: is a anion binding; is a vitamin B6 binding
Aspect: molecular function
Evidence codes: IBA biological aspect of ancestor; IDA direct assay; IEA electronic annotation; ISS sequence or structural similarity

Genes annotated directly (3):
- srr (serine racemase): enables, IDA PMID:23269477; IBA
- gabT (4-aminobutyrate transaminase): enables, IEA; ISS; IBA
- serC (phosphoserine aminotransferase): enables, IBA

Genes annotated directly: enables, IEA (33):
- DDB_G0285899 (alanine aminotransferase)
- sptA (serine C-palmitoyltransferase subunit)
- ccbl (cysteine-S-conjugate beta-lyase)
- glpD (glycogen phosphorylase 2)
- kynu (L-kynurenine hydrolase)
- DDB_G0270652 (molybdenum cofactor sulfurase domain-containing protein)
- DDB_G0275953 (molybdenum cofactor sulfurase domain-containing protein)
- DDB_G0282467 (1-aminocyclopropane-1-carboxylate synthase)
- aatB (aspartate aminotransferase)
- mocos (molybdenum cofactor sulfurase)
- DDB_G0290721 (aminotransferase class-III)
- DDB_G0272014 (hypothetical protein)
- glpV (glycogen phosphorylase 1)
- DDB_G0277999 (molybdenum cofactor sulfurase domain-containing protein)
- sglB (S1P lyase)
- DDB_G0270726 (pyridoxal phosphate-dependent decarboxylase family protein)
- DDB_G0288165 (molybdenum cofactor sulfurase domain-containing protein)
- hemA (5-aminolevulinate synthase)
- DDB_G0274713 (1-aminocyclopropane-1-carboxylate synthase)
- gadA (glutamate decarboxylase)
- DDB_G0283723 (pyridoxal phosphate-dependent decarboxylase family protein)
- gadB (glutamate decarboxylase)
- tat (tyrosine aminotransferase)
- DDB_G0279287 (cysteine desulfurase, mitochondrial precursor)
- sds (L-serine ammonia-lyase)
- oatA (ornithine 5-aminotransferase)
- sglA (S1P lyase)
- DDB_G0283721 (pyridoxal phosphate-dependent decarboxylase family protein)
- DDB_G0282867 (hypothetical protein)
- argD (acetylornithine 5-aminotransferase)
- DDB_G0287711 (hypothetical protein)
- aatA (aspartate aminotransferase)
- sptB (serine C-palmitoyltransferase subunit)

Genes annotated directly: enables, IEA; IBA (4):
- cysA (cystathionine gamma-lyase)
- prosc (alanine racemase N-terminal domain-containing protein)
- shmt1 (serine hydroxymethyltransferase)
- shmt2 (serine hydroxymethyltransferase)
